Organism: Homo sapiens
Source: ChIP-Atlas target genes
Method: ChIP-seq peaks within 1 kb of the transcription start site, averaged over public experiments; at most 1,000 genes are listed

Genes ranked by mean peak score (28):
- MTRNR2L8 (MT-RNR2 like 8 (pseudogene))
- MRPL40 (mitochondrial ribosomal protein L40)
- HIRA (histone cell cycle regulator)
- RABEP1 (rabaptin, RAB GTPase binding effector protein 1)
- AURKAIP1 (aurora kinase A interacting protein 1)
- TOP3B (DNA topoisomerase III beta)
- KMT2A (lysine methyltransferase 2A)
- LZTR1 (leucine zipper like post translational regulator 1)
- TRMT2A (tRNA methyltransferase 2A)
- RANBP1 (RAN binding protein 1)
- FAM53C (family with sequence similarity 53 member C)
- CDC25C (cell division cycle 25C)
- SDF2L1 (stromal cell derived factor 2 like 1)
- DPY19L4 (dpy-19 like 4)
- NSFL1C (NSFL1 cofactor)
- HNRNPAB (heterogeneous nuclear ribonucleoprotein A/B)
- SPATC1L (spermatogenesis and centriole associated 1 like)
- NDUFS7 (NADH:ubiquinone oxidoreductase core subunit S7)
- ADPRS (ADP-ribosylserine hydrolase)
- ARHGAP22 (Rho GTPase activating protein 22)
- C1QTNF5 (C1q and TNF related 5)
- CSRNP2 (cysteine and serine rich nuclear protein 2)
- SLC35E2B (solute carrier family 35 member E2B)
- SEC16A (SEC16 homolog A, endoplasmic reticulum export factor)
- RTL10 (retrotransposon Gag like 10)
- GNB1L (G protein subunit beta 1 like)
- ARID1A (AT-rich interaction domain 1A)
- FN1 (fibronectin 1)

Factor: RBM17 (RNA binding motif protein 17)
